Organism: Caenorhabditis elegans
Source: WormBase phenotype annotations

Genes whose perturbation gives this phenotype (12):
- eol-1 (Decapping nuclease): (allele) WBPaper00045830
- F26C11.5 (ncRNA): (allele) WBPaper00067477
- F26C11.6 (ncRNA): (allele) WBPaper00067477
- H12I13.1 (Ubiquitin carboxyl-terminal hydrolase): (allele) WBPaper00067477
- ins-10 (INSulin related): (allele) WBPaper00067477
- lsy-27 (Zinc finger protein lsy-27): (allele) WBPaper00067477
- mgl-1 (G-protein coupled receptors family 3 profile domain-containing protein;putative metabotropic glutamate receptor mgl-1): (allele) WBPaper00067477
- nlp-79 (Neuropeptide-Like Protein): (allele) WBPaper00067477
- skr-5 (Skp1-related protein): (allele) WBPaper00067477
- tax-4 (Cyclic nucleotide-gated channel): (allele) WBPaper00067477
- unc-4 (Homeobox protein unc-4): (allele) WBPaper00067477
- zip-5 (BZIP domain-containing protein): (allele) WBPaper00067477

Further genes annotated to more specific terms (1):
crh-1

Phenotype: associative olfactory memory phenotype
Animals exhibit variations in their recalled and repeated responses to olfactory stimuli they are exposed to during learning and memory paradigms, compared to controls.
Identifier: WBPhenotype:0002565
Synonyms: olfactory memory abnormal; olfactory memory variant
Parent terms: is a associative memory phenotype
Child terms with annotated genes: long-term associative olfactory memory phenotype (1)
